Relations of Homo sapiens CDC42EP1 in MSigDB transcription factor motif sets, through Pathway Commons

CDC42EP1 has its expression controlled by ESRRA; MAZ; TEAD1.